Organism: Mus musculus
Source: Mouse Genome Informatics, Mammalian Phenotype annotations of single-gene genotypes

Genes whose perturbation gives this phenotype (2):
- Efemp1 (epidermal growth factor-containing fibulin-like extracellular matrix protein 1): Efemp1<tm2Lmar>/Efemp1<tm2Lmar> PMID:17872905
- hubb (hyper-unconjugated bilirubinemia): hubb/hubb PMID:4086788

Phenotype: inguinal hernia
hernia through the abdominal wall in the region of the groin known as Hesselbach's triangle
Identifier: MP:0006077
Parent terms: is a herniated abdominal wall
